Disease: pre-malignant neoplasm
Species: Drosophila melanogaster
Database: Alliance of Genome Resources disease annotations
Description: A disease of cellular proliferation that results in abnormal growths in the body, which do not invade or destroy the surrounding tissue but, given enough time, will transform into a cancer.
Identifier: DOID:0060071
Synonyms: Precancerous Condition; precancerous conditions; Preneoplastic Condition; preneoplastic conditions
Parent terms: is a disease of cellular proliferation
Child terms with annotated genes: xeroderma pigmentosum (9); in situ carcinoma (92); actinic keratosis (5); Leukoplakia (29)
Evidence codes: IEA electronic annotation

Associated genes (31):
- p53 (p53): marker via orthology, IEA based on Tp53 (Rno)
- GstT2 (Glutathione S transferase T2): implicated via orthology, IEA based on GSTT1 (Hsa)
- smo (smoothened): marker via orthology, IEA based on Smo (Rno)
- kay (kayak): marker via orthology, IEA based on Fos (Rno)
- rl (rolled): implicated via orthology, IEA based on MAPK1 (Hsa), MAPK3 (Hsa)
- Drice (Death related ICE-like caspase): implicated via orthology, IEA based on Casp3 (Rno)
- Decay (Death executioner caspase related to Apopain/Yama): implicated via orthology, IEA based on Casp3 (Rno)
- Pp2C1 (Protein phosphatase 2C): marker via orthology, IEA based on PPM1D (Hsa)
- ci (cubitus interruptus): marker via orthology, IEA based on Gli1 (Rno), Gli3 (Rno)
- Dcp-1 (Death caspase-1): implicated via orthology, IEA based on Casp3 (Rno)
- FoxP (Forkhead box P): implicated via orthology, IEA based on FOXP3 (Hsa)
- gskt (gasket): implicated via orthology, IEA based on Gsk3b (Rno)
- Su(fu) (Suppressor of fused): marker via orthology, IEA based on Sufu (Rno)
- InR (Insulin-like receptor): marker via orthology, IEA based on Insr (Rno)
- GstT1 (Glutathione S transferase T1): implicated via orthology, IEA based on GSTT1 (Hsa)
- tefu (telomere fusion): marker via orthology, IEA based on Atm (Rno)
- Hml (Hemolectin): marker via orthology, IEA based on Muc2 (Rno)
- GstT3 (Glutathione S transferase T3): implicated via orthology, IEA based on GSTT1 (Hsa)
- Stat92E (Signal-transducer and activator of transcription protein at 92E): marker via orthology, IEA based on Stat3 (Rno)
- cact (cactus): marker via orthology, IEA based on Nfkbia (Rno)
- GstT4 (Glutathione S transferase T4): implicated via orthology, IEA based on GSTT1 (Hsa)
- ptc (patched): implicated via orthology, IEA based on PTCH1 (Hsa)
- Myc (Myc): implicated via orthology, IEA based on Myc (Rno)
- Smox (Smad on X): implicated via orthology, IEA based on Smad3 (Rno)
- lectin-24A (lectin-24A): marker via orthology, IEA based on SFTPD (Hsa)
- Ance (Angiotensin converting enzyme): implicated via orthology, IEA based on Ace (Rno)
- bsk (basket): marker via orthology, IEA based on Mapk9 (Rno)
- Acer (Angiotensin-converting enzyme-related): implicated via orthology, IEA based on Ace (Rno)
- sgg (shaggy): implicated via orthology, IEA based on Gsk3b (Rno)
- hh (hedgehog): marker via orthology, IEA based on Shh (Rno)
- Med (Medea): marker via orthology, IEA based on Smad4 (Rno)

Further genes annotated to more specific terms (122):
- 14-3-3zeta (14-3-3zeta)
- Akt (Akt kinase)
- Alp1 (Alkaline phosphatase 1)
- Alp10 (Alkaline phosphatase 10)
- Alp11 (Alkaline phosphatase 11)
- Alp12 (Alkaline phosphatase 12)
- Alp2 (Alkaline phosphatase 2)
- Alp5 (Alkaline phosphatase 5)
- Alp6 (Alkaline phosphatase 6)
- Alp7 (Alkaline phosphatase 7)
- Alp8 (Alkaline phosphatase 8)
- Alp9 (Alkaline phosphatase 9)
- alpha-Cat (alpha Catenin)
- Amacr (Alpha-methylacyl-CoA racemase)
- arm (armadillo)
- Art4 (Arginine methyltransferase 4)
- ARY (Aldo-keto reductase on Y)
- aurA (aurora A)
- Axn (Axin)
- BNIP3 (BNIP3)
- bnl (branchless)
- C901 (C901)
- Cdk4 (Cyclin-dependent kinase 4)
- CG10863 (uncharacterized protein)
- CG11262 (uncharacterized protein)
- CG12951 (uncharacterized protein)
- CG13801 (uncharacterized protein)
- CG16749 (uncharacterized protein)
- CG16998 (uncharacterized protein)
- CG31693 (uncharacterized protein)
- CG32270 (uncharacterized protein)
- CG32271 (uncharacterized protein)
- CG32277 (uncharacterized protein)
- CG33177 (uncharacterized protein)
- CG33178 (uncharacterized protein)
- CG3795 (uncharacterized protein)
- CG9095 (uncharacterized protein)
- CG9436 (uncharacterized protein)
- CycB (Cyclin B)
- CycD (Cyclin D)
- CycE (Cyclin E)
- CycG (Cyclin G)
- Cyp312a1 (Cytochrome P450 312a1)
- Cyp4ad1 (Cytochrome P450 4ad1)
- dap (dacapo)
- Det (Deterin)
- Diap1 (Death-associated inhibitor of apoptosis 1)
- Diap2 (Death-associated inhibitor of apoptosis 2)
- Dif (Dorsal-related immunity factor)
- dl (dorsal)
- dlg1 (discs large 1)
- eg (eagle)
- Egfr (Epidermal growth factor receptor)
- Ercc1 (Ercc1)
- Fak (Focal adhesion kinase)
- Fas3 (Fasciclin 3)
- fz4 (frizzled 4)
- hay (haywire)
- HDAC1 (Histone deacetylase 1)
- HDAC6 (Histone deacetylase 6)
- hep (hemipterous)
- His2A:CG31618 (histone H2A)
- His2A:CG33808 (histone H2A)
- His2A:CG33814 (histone H2A)
- His2A:CG33817 (histone H2A)
- His2A:CG33820 (histone H2A)
- His2A:CG33823 (histone H2A)
- His2A:CG33826 (histone H2A)
- His2A:CG33829 (histone H2A)
- His2A:CG33832 (histone H2A)
- His2A:CG33835 (histone H2A)
- His2A:CG33838 (histone H2A)
- His2A:CG33841 (histone H2A)
- His2A:CG33844 (histone H2A)
- His2A:CG33847 (histone H2A)
- His2A:CG33850 (histone H2A)
- His2A:CG33853 (histone H2A)
- His2A:CG33856 (histone H2A)
- His2A:CG33859 (histone H2A)
- His2A:CG33862 (histone H2A)
- His2A:CG33865 (histone H2A)
- hoe1 (hoepel1)
- hoe2 (hoepel2)
- inaC (inactivation no afterpotential C)
- Lerp (lysosomal enzyme receptor protein)
- lic (licorne)
- LRP1 (LDL receptor protein 1)
- mei-9 (meiotic 9)
- Meltrin (meltrin)
- Mgstl (Microsomal glutathione S-transferase-like)
- Mkk4 (MAP kinase kinase 4)
- Mlh1 (Mlh1)
- mus201 (mutagen-sensitive 201)
- Np (Notopleural)
- Pak (p21-activated kinase)
- pan (pangolin)
- Phb1 (Prohibitin 1)
- phu (phurba tashi)
- pic (piccolo)
- Pkc53E (Protein C kinase 53E)
- PolH (DNA polymerase eta)
- Pten (Phosphatase and tensin homolog)
- Pvr (PDGF- and VEGF-receptor related)
- Rbf2 (Retinoblastoma-family protein 2)
- Rrp1 (Recombination repair protein 1)
- run (runt)
- RunxA (Runt related A)
- RunxB (Runt related B)
- Sb (Stubble)
- SF2 (Splicing factor 2)
- sima (similar)
- Skp2 (S-phase kinase-associated protein 2)
- spel1 (spellchecker1)
- Src42A (Src oncogene at 42A)
- Timp (Tissue inhibitor of metalloproteases)
- Top2 (Topoisomerase 2)
- usp (ultraspiracle)
- Xpac (Xeroderma pigmentosum group A-like)
- Xpc (Xeroderma pigmentosum, complementation group C)
- Xpd (Xeroderma pigmentosum D)
- XRCC1 (XRCC1)
- ZnT41F (Zinc transporter 41F)
